Organism: Homo sapiens
Source: Harmonizome dataset DisGeNET Gene-Phenotype Associations
Set type: phenotype
Association: gene-phenotype associations curated from genetic association studies
Measurement: genetic association by data aggregation from genome-wide association and other genetic association studies

Genes (18):
ATRX CREBBP EFNB1 EP300 FGD1 GMNN HNF1B LHX1 NEXMIF ORC1 PTRH2 SAMD9 SPECC1L TBX3 TBX4 TMCO1 TRIP12 TWIST2

Gene list: Shawl Scrotum
Superior margin of the scrotum superior to the base of the penis. (Human Phenotype Ontology, HP_0000049)
Link: https://www.disgenet.org/browser/0/1/0/C1858539
